Organism: Caenorhabditis elegans
Source: WormBase phenotype annotations

Genes whose perturbation gives this phenotype (2):
- spe-4 (Presenilin spe-4): (allele) WBPaper00033007
- uba-1 (E1 ubiquitin-activating enzyme): (allele) WBPaper00032030

Phenotype: fertilization defect male
Failure of male-derived sperm to fuse with an oocyte during sexual reproduction.
Identifier: WBPhenotype:0001387
Parent terms: is a fertilization defective
